# ectodermal dysplasia 12

Organism: Rattus norvegicus
Source: Alliance of Genome Resources disease annotations
Evidence codes: IEA electronic annotation

A hypohidrotic ectodermal dysplasia that has material basis in heterozygous mutation in the KDF1 gene on chromosome 1p36.11.

Associated genes (1):
- Kdf1 (keratinocyte differentiation factor 1): implicated via orthology, IEA based on KDF1 (Hsa)

Identifier: DOID:0111652
Synonyms: ECTD12; ectodermal dysplasia 12, hypohidrotic/hair/tooth/nail type; KDF1-RELATED CONDITION
Parent terms: is a autosomal dominant disease; is a hypohidrotic ectodermal dysplasia
